Organism: Saccharomyces cerevisiae S288C
Source: Alliance of Genome Resources disease annotations
Evidence codes: IEA electronic annotation; ISS sequence or structural similarity

Associated genes (1):
- MES1 (methionine--tRNA ligase MES1): implicated, ISS based on MARS1 (Hsa) PMID:31356216 | implicated via orthology, IEA based on MARS1 (Hsa)

Disease: Charcot-Marie-Tooth disease axonal type 2U
A Charcot-Marie-Tooth disease type 2 that has material basis in heterozygous mutation in the MARS gene on chromosome 12q13.
Identifier: DOID:0110173
Synonyms: autosomal dominant axonal Charcot-Marie-Tooth disease type 2U; autosomal dominant Charcot-Marie-Tooth disease type 2U; CHARCOT-MARIE-TOOTH NEUROPATHY, TYPE 2U; CMT2U
Parent terms: is a Charcot-Marie-Tooth disease type 2; is a autosomal dominant disease
